Compounds and their targets, Probes & Drugs
Organism: Homo sapiens
Each line gives the genes, then the name.

RAD52 (biochemical pActivity 6.23) -> PD027814
RAD52 (cellular pActivity 5.11) -> DBeQ
RAF1 (binding agent; biochemical pActivity 7.41); BRAF (binding agent; biochemical pActivity 7.3) -> NST-628
RAF1 (biochemical pActivity 10.0; cellular pActivity 7.1); BRAF (biochemical pActivity 9.52) -> PD134485
RAF1 (biochemical pActivity 4.34) -> PD218644
RAF1 (biochemical pActivity 5.31); MAPK14 (biochemical pActivity 7.47) -> PD083392
RAF1 (biochemical pActivity 5.52); MAPK14 (biochemical pActivity 7.14) -> PD082833
RAF1 (biochemical pActivity 5.52); MAPK14 (biochemical pActivity 7.48) -> PD084728
RAF1 (biochemical pActivity 5.82); EPHX2 (biochemical pActivity 9.3) -> PD082785
RAF1 (biochemical pActivity 5.82); MAP2K1 (biochemical pActivity 7.23) -> PD085378
RAF1 (biochemical pActivity 6.28); BRAF (biochemical pActivity 5.39) -> Erbitux
RAF1 (biochemical pActivity 6.4) -> PD182403
RAF1 (biochemical pActivity 6.42); YES1 (biochemical pActivity 6.88); BRAF (inhibitor; biochemical pActivity 8.24; cellular pActivity 7.47) -> AZ 628
RAF1 (biochemical pActivity 6.53); EPHX2 (biochemical pActivity 9.0) -> PD083414
RAF1 (biochemical pActivity 7.12); BRAF (biochemical pActivity 6.24); EPHX2 (biochemical pActivity 9.3) -> PD085017
RAF1 (biochemical pActivity 7.5); MAP2K1 (biochemical pActivity 7.0) -> PD082859
RAF1 (biochemical pActivity 7.52); EPHX2 (biochemical pActivity 9.3) -> PD081189
RAF1 (biochemical pActivity 7.6); MAPK14 (biochemical pActivity 6.67); BRAF (cellular pActivity 7.62) -> B-Raf IN 1
RAF1 (biochemical pActivity 8.05); BRAF (biochemical pActivity 6.85) -> PD134570
RAF1 (biochemical pActivity 8.55) -> PD163604
RAF1 (biochemical pActivity 8.76; cellular pActivity 6.16); BRAF (biochemical pActivity 9.8; cellular pActivity 6.26) -> SB-590885
RAF1 (biochemical pActivity 8.92); BRAF (biochemical pActivity 8.17) -> lifirafenib
RAF1 (biochemical pActivity 9.0); BRAF (biochemical pActivity 8.7) -> PD129803
RAF1 (biochemical pActivity 9.14; cellular pActivity 6.34); BRAF (biochemical pActivity 8.51) -> PD134481
RAF1 (biochemical pActivity 9.28; cellular pActivity 6.52); BRAF (biochemical pActivity 8.44) -> PD134487
RAF1 (biochemical pActivity 9.2; cellular pActivity 7.1); BRAF (biochemical pActivity 8.42) -> PD134486
RAF1 (biochemical pActivity 9.49; cellular pActivity 7.12); BRAF (biochemical pActivity 8.69) -> PD134483
RAF1 (biochemical pActivity 9.4; cellular pActivity 6.6); BRAF (biochemical pActivity 8.78) -> PD134491
RAF1 (biochemical pActivity 9.74; cellular pActivity 6.7); BRAF (biochemical pActivity 8.97) -> PD134484
RAF1 (inhibitor; biochemical pActivity 7.64); BRAF (inhibitor; biochemical pActivity 7.85; drug target) -> plixorafenib
RAF1 (inhibitor; biochemical pActivity 8.05); BRAF (inhibitor; biochemical pActivity 8.2) -> mosperafenib
RALA (inhibitor; covalent) -> PD194138
RALA (inhibitor; covalent) -> PD194143
RALA (inhibitor; covalent) -> PD194144
RALA (inhibitor; covalent) -> PD194145
RALA (inhibitor; covalent) -> PD194148
RALBP1 (biochemical pActivity 6.72); RIPK1 (inhibitor; biochemical pActivity 7.68) -> GNE684
RANBP1 (cellular pActivity 6.26); KCNH2 (cellular pActivity 5.09); XPO1 (inhibitor) -> eltanexor
RAPGEF3 (biochemical pActivity 4.5); RAPGEF4 (biochemical pActivity 4.77) -> PD132795
RAPGEF3 (biochemical pActivity 5.18) -> I942
